# AT1G19000 binding targets (part 1 of 2)

Organism: Arabidopsis thaliana
Source: Plant Cistrome DAP-seq (O'Malley et al. 2016)
Assay: DAP-seq on native, methylated leaf genomic DNA
Peaks: 12801
Target rule: peak summit from 1,000 bp upstream to 200 bp downstream of the gene start

Genes with a peak near their start (3687):
AT1G61970, KNAT1, AT1G64561, HEMA3, AT3G26890, AL4, AT1G53640, AT4G28940, PRIN2, ALAAT2, AT2G42470, AT2G44920, AT4G17470, AT5G51590, AT4G03580, MIR833a, AT1G77122, AT3G30769, AT5G43000, MED31, MPK14, WRKY22, PSF1, AT1G26930, AT5G42670,
AT5G60800, AT3G01316, AT5G52890, CHLM, AT5G14580, AT2G47340, AT4G22214, RAV2, AT1G09750, AKR4C10, ISA3, AT1G53190, AT1G02610, ZFP1, AT4G31040, MIR163, AT5G63490, PnsB5, AT3G16850, AT5G59960, AT2G41610, CA1, AT2G43850, AT5G49870, AT4G31460,
PAT2, AT1G70050, AT2G32520, OTP43, ADCL, HOL2, AT4G31136, AT5G11570, AT4G22820, DJ1C, CDS5, AT1G31660, AT4G18950, BIA1, AT3G59660, RS27A, PORB, AT1G44990, AT2G04910, AT1G65230, CP5, AT1G09890, AT1G62680, AT1G72070, AT2G26360,
LFY, AT1G48090, AT5G23850, AT5G65207, AT5G14080, MEKK3, SDE5, AT5G47610, AXR4, AT3G47840, AT5G50060, AT2G12405, AT4G33890, AT5G06490, AT4G03260, AT3G28600, AT2G34000, AT4G01930, AT1G29160, SOUL-1, AT5G43066, AT5G22990, PMT6, AT4G33280, THM1,
AT4G11030, AT3G58390, HPT1, AT1G32970, HFR1, NFXL2, PSBQ-2, AT5G35930, PSBO1, RALFL32, AT2G42900, AT3G53190, AT2G26790, AT1G18382, AT3G24612, AT1G50040, AT3G20655, AT5G59080, NAP, AT1G78170, MIR404, AT4G01030, PPD6, AT3G07620, AT5G03100,
AT2G09838, AT5G11580, AT3G05150, RBK2, AT4G03830, AT5G65166, BCA6, AT5G08580, CM3, 3BETAHSD/D1, ENODL20, AT4G38825, CYP706A5, AT5G28150, AT1G69790, AT5G35910, AT2G38690, AT3G03230, AT4G38670, AT1G10980, PRP40A, AT4G28703, AT3G18840, AT4G01000, AT2G43930,
AT5G05190, scpl2, PAC1, AT3G56480, AT1G72430, PGL1, AT4G38490, SBTI1.1, ARR3, GLR2.6, UBQ10, AT2G37480, AT2G15340, AT4G18440, EMB1923, AT5G20950, AT5G44565, AT2G16050, CYP81D11, AT3G01750, AT5G53490, AT3G28980, UGT73D1, AT3G08620, FMO GS-OX1,
AT2G16019, AT1G66300, EMB3137, AT2G37478, AT5G64395, AT1G74840, AT3G13120, AT2G29263, AT4G05070, MAP65-1, AT1G07135, RR14, KUF1, AT1G26410, AT5G18740, ACT9, EMB3120, AT3G05900, AT1G02380, PRORP3, AT5MAT, AT2G41840, SMU2, AT1G61930, AT3G62950,
AT3G24516, AT1G27420, AT1G07310, AT2G37000, AT3G58030, MEE31, KT1, LBD7, AT1G53163, COBL7, AT3G15630, TCL2, AT4G06490, MPK19, UBC8, AT2G27730, AT5G44005, AT5G06810, AT2G28680, AT5G50290, TOP1ALPHA, TES, MPPBETA, AT2G45180, AT3G16350,
AT2G34340, AT3G15220, CAM9, AT1G66235, AT1G37010, AT1G23650, CCS, AT3G48200, LHCB6, AT2G02590, cwINV4, INO80, CSY5, AT3G26855, RTFL10, AGL19, AT4G23720, AT1G22700, CHR17, NAC023, AT3G23650, AT5G42200, AT5G46600, CYP71B16, AT1G68400,
AT1G08580, AT1G78180, REN1, VPS25, AT5G48775, ACR9, AT4G07666, TPS8, ERDL6, AT3G45252, HSFA6A, CYP709B3, PSAN, LSM1A, AT4G31060, AT1G13460, RLP38, AT3G04184, AT3G12040, RIC3, AT5G24210, AT1G26680, AT5G13200, ZR3, AT1G70880,
AFB3, XTH31, WRKY32, ERF73, ZFP4, INT4, U4.2, NF-YC10, HCS1, AT5G17960, AT1G49930, DRP3B, SAMC2, MAPKKK6, AT3G16120, LCR22, AT2G43261, AT3G63095, LCR24, AT1G28530, AT5G42092, CYP96A8, AT1G26762, AT5G41660, GOS11,
AT1G15015, AT4G30400, AT3G62528, MPK16, AT3G13433, APX5, AT3G45110, ATU2AF35A, AT5G46010, AT5G29560, AT4G21445, AT4G17486, AT1G02575, AT3G12930, PMP22, AT5G04860, AT5G03775, PUM23, SPC98, AT5G63190, MAPKKK14, MBR1, IWS2, AT1G04830, CEN2,
NRT1.8, AT5G58100, AT3G55550, AT1G78820, AT2G20597, LP1, CYCD4;2, AT2G38510, DDB1A, AT3G25640, AT3G13403, AT3G46960, AT4G11810, AT3G21390, AT1G04210, AT5G50361, AT4G21902, RALFL9, MIR167a, MRL7-L, DIS2, RRA2, AT4G18920, AT1G52990, CML30,
AT5G10710, EXLA2, AT1G66460, AT1G25460, AT5G44520, AT5G63040, PBD1, AT1G73570, GSR2, AT2G26030, RR3, AT3G29410, AT4G12590, ELI3-2, WRKY13, PUP6, ABS2, ABCG43, AT2G35140, TBL5, XYL1, AT3G10190, AT1G20220, AT5G08400, AT2G04220,
SmD3, AT5G22520, AT3G26100, PPCK1, CYP96A9, IAA19, AT5G24570, SWEET8, AT3G23080, AT3G57470, AT5G25754, AT1G74929, AT4G03827, AK-LYS1, LCR38, ARR9, AT5G10350, AT5G41761, AT5G49840, AT1G67480, AT4G30040, AT4G39860, DIN11, AT5G04000, AT1G78010,
AT1G02660, AT5G05960, AT1G05770, ASN1, AT5G12880, AT5G54620, AT4G10270, MPK4, AT1G34340, AT4G35130, ABCG42, AT3G17770, AT3G17400, AT1G17410, AT2G18490, MC6, GH9B17, BBC1, AT1G67865, AT5G22730, AT1G47730, PHYLLO, AT5G53380, PRA1.F4, GlcNAc1pUT1,
TBL12, AT5G24370, ACAT2, AT2G23093, UVR8, AT3G11780, PRP40B, AT4G19580, AT4G04404, MYB2, AT4G11000, CYP724A1, AT5G27490, AT3G46260, AT2G21185, PSAL, VIM1, AT2G07170, AT5G14110, AT1G71450, AT4G28397, AT5G57815, FRO6, AT2G42920, AT4G34810,
PLIM2a, AT4G16430, AT1G10380, AT5G38905, BAM1, AT5G42620, AT5G03560, CPN20, AT1G71866, AT3G14430, TRXF2, AT2G45020, GH9B6, AT3G23700, IQD22, AT2G21350, AT3G18282, AT3G11870, AT5G56390, ARP9, AT3G22430, CKX2, AT4G32190, MIOX2, AT3G08990,
AT1G30755, VEL1, IAR1, AT1G16080, AT1G62010, AT4G34975, AT3G10910, AOC2, UKL3, AT1G18780, AT5G56400, AT3G59350, AT1G60070, AT2G30600, AT1G26220, XK-1, AT3G09580, HPY2, AT3G19360, AT3G19240, AT5G16410, MAP3KA, DCP1, AT1G02670, AT3G28958,
AT1G60000, AT2G04570, AT1G48780, AT3G20280, CYP71B2, ECIP1, AMI1, AT3G19615, AT1G13530, AT4G22850, WRKY70, AT3G49320, AT2G48075, AT5G08440, AT1G78760, PUCHI, AT1G16840, ADF2, NF-YB3, AT5G46560, TPR12, PUP2, AT5G52355, AT1G37007, AT1G80970,
AT5G16640, PKS2, IDD2, AT5G50340, AT5G17650, APO1, EDS1, DAG1, AT4G26240, AT3G58300, AT5G50460, MYB93, BPM4, AT5G53150, PAR2, AT3G49450, AT2G24545, AGL61, SYP23, AT2G30180, AT4G29550, CAO, PUM6, AT1G63560, LEC1,
AT1G71980, AT2G39000, FLA7, AT1G67700, HEXO3, FBH3, TPS21, ASG3, AT1G11370, AT5G39080, ADT5, ASD1, AT3G07030, PUB49, AT3G17580, APA1, AT4G22520, AT5G55790, AT1G30720, PGLP2, AT2G22650, GolS5, GLL22, AT2G17410, AT4G14380,
AT3G17626, DGD1, GRP-3, PDK, AT3G48020, AT4G12840, AT2G35410, AT1G66110, AT5G06980, AT1G33700, MIR169h, AT2G44175, AT4G25170, BGLU6, EMB1674, AT5G27390, PSAE-1, AT4G10160, AT5G41420, CSLG1, AT4G23580, AT2G05510, CPK29, AT4G05250, KASI,
AT3G53330, RHS8, AT5G64110, AT4G20006, AT3G62070, AT5G60760, AT1G74580, AT1G06070, PUB8, HBT, AT1G28400, AT1G30670, AT2G42955, AT5G35460, AT4G32470, AT4G08160, SCRL20, MPK20, AT4G35725, FAD8, LON3, AT2G44820, AT3G57750, AT1G36920, AT4G30640,
AT1G32700, AT4G04790, AT5G64460, EID1, AT5G45973, AT3G43432, UMAMIT11, AT2G37750, TRX2, MIR169a, AT1G22120, RKD1, APT1, NUDT18, AT1G07040, AT3G58920, AT3G58950, PDF1.4, CAB3, AT5G40460, AT4G33945, AT1G35430, AT1G11660, AT5G18900, TRB2,
AT2G27770, AT1G56418, PI4K GAMMA 4, AT5G55520, LEP, KNU, EXO70H5, AT2G41790, NdhL, AT5G16960, MIR156e, PTAC9, AT1G67400, GSTU28, AT5G58787, AT1G56710, AT3G04270, AT4G15630, AT4G22750, AT1G51530, AT5G27967, AT2G37070, AT2G01300, AT3G07273, AT2G36835,
AT4G14170, AT5G65370, AT3G59940, AT1G74830, AT3G25750, AT2G30700, AT3G57760, AT4G19095, AT3G51075, AT1G30820, AT2G19870, MPL1, AT5G35480, AT5G50130, AT5G23535, AT2G31141, AT3G13990, AT1G21722, AT4G09560, GAUT10, CSP41A, AT5G22760, RPL15, AT4G18150, AT1G69485,
GT-1, WAKL7, AT4G10790, DREB2A, AT2G28030, AT2G33940, AT4G30050, ckl4, AAE12, AT2G18840, HMT3, AT3G15570, AT1G12440, AT2G30530, DML2, AT4G05350, AT4G29770, PSD, AT1G64510, AT1G24130, WAV2, AT3G17370, AT5G02021, AT3G20650, AT2G36916,
AGL20, AGL95, AT2G31410, AT5G41750, PYD1, SULTR4;2, SEN1, AT2G34185, AT2G36920, NF-YA8, AT2G35080, AT5G45320, AT5G24205, STP2, AT2G01330, AT5G40690, AT5G52780, PRK, AT5G42785, AT5G38570, AT4G36230, AT2G32020, AT3G12420, AT2G05430, AT2G15960,
TAR1, SEP2, AT5G55970, AT5G40810, ABCI17, AT1G74250, AT5G37474, BCCP2, IMPA-8, AT3G25480, AT1G07750, AT1G73510, AT2G02840, AT2G36500, AT1G34315, AT3G26747, PBC1, LHCA1, AT1G04420, AT3G07070, AT5G44020, MAP65-4, HAB2, AT3G54510, AT1G78830,
UGE3, AT1G49450, AT3G21960, AT1G15830, BGLU22, AT5G24480, LpxD2, AT1G64620, LDA, ACS4, AT3G60420, AT1G04684, AT3G17380, AT2G24834, AT3G22450, AT1G01490, AT5G50345, AT5G26620, NACA2, AT2G36600, AT1G32375, ENODL6, AT3G53640, GH9B15, FIB4,
ROP2, AT2G02400, AT3G46300, HAI2, SCL21, AT1G65342, AT5G61110, AT2G14760, AT3G53560, MYB116, AT2G16015, AT3G20760, AT5G49448, PMH1, AT1G42960, AT1G77530, AT5G64180, AT2G23118, AT4G10080, AT1G47380, RALFL12, CLPP3, PFT1, cICDH, AT5G51970,
PnsB3, AT1G80960, AT3G10180, GAI, AT1G55475, AT1G76530, AT3G02760, GUT15, mtHsc70-1, AT3G07540, AT5G07430, SARK, AT5G41320, RPL24, AT1G28135, TI1, AT5G16420, AT1G65541, BBD1, BSK3, AT1G31990, ZWI, RALFL22, EIL1, AT5G56560,
AT5G38195, AT2G02520, AT3G53670, AT5G46550, AT4G33625, AT3G46370, PUR ALPHA-1, SCRL7, WRKY75, RLM1, AT3G06750, AT5G45510, AT3G25510, AT1G11700, AT5G38344, AT2G28590, SYP112, GPDHp, AT5G40316, AT1G69630, AT2G33640, AT3G62940, BI1, SDH2-2, AT5G20790,
MPK17, AT3G42786, AT2G03630, AT4G08345, AT3G55840, AT1G26796, AT3G19663, CAD9, AT2G37130, SGF29a, AT2G15360, AT3G04560, AT2G43500, F3H, RD20, OSH1, ALB1, AT1G14200, AT5G55800, CRY1, AT1G30830, AT1G27100, PCK2, NOF1, MHX,
AT1G70130, PDE334, PSAD-1, AT3G47190, AT1G02550, AT3G52070, BBX14, ABF2, AT3G62422, AT5G27220, PLDALPHA1, RL2, AT1G49010, AT1G80180, AT1G11300, AT5G54220, AT3G32930, AT1G30845, AT1G13000, AT3G07670, AT1G54670, AT2G24240, AT5G63740, AT3G61105, AT5G25310,
AT1G45234, AT5G58330, AT5G53592, AT1G73920, AT5G53540, SYP122, AT4G07515, LRS1, AT4G32342, AT1G20970, AT2G40200, UGT76B1, AT5G52990, WNK7, AT2G31090, AT2G14045, MT1A, AT1G31460, AT3G60790, AT1G15330, AT4G37220, AT5G28740, AT4G10290, PLDDELTA, LSM8,
AT2G39410, PKT3, AO1, AT1G06440, AT2G33430, FBP, CBL9, AT5G51680, AT2G41730, AT1G02620, RBOHD, AT5G65205, AT2G33930, AT4G16840, AT3G62097, PSB28, CKS, AT2G35070, AT5G65120, AT1G72060, AT1G12320, TSD2, AT5G65250, AT1G14225, AT1G22110,
BBX21, AT1G56270, AT2G17880, ELP2, CYP79A2, AT1G53010, WRKY20, AT2G44730, BPG2, AT3G62336, AT3G43340, Fes1B, BBX27, UTR1, TMK1, AT1G33080, AT3G21460, AT4G31075, AT5G45950, AT1G51090, AT5G20860, LHCB3, AT1G19060, AT5G37560, GALK,
AT1G27270, UPL5, AT1G02952, OVA6, BIP1, ADT2, MRD1, J8, AT2G01250, AT1G71250, AT4G14780, AT5G03310, CHL, AT3G55430, AT2G44430, AT1G78740, LHCB4.2, PDE340, AT1G79060, AT4G13970, AT1G26900, AT1G05790, AT4G31265, AT1G09900, AT2G46220,
OCT4, AT4G25410, AT1G21695, AT5G12110, FTSH12, LCR23, AT5G38940, BRX-LIKE3, AT2G03460, AT1G67350, XIH, MTO3, AT3G24610, AT3G13662, AT1G05310, AT2G37035, AT4G01460, RBCS1A, AT5G52130, AT4G33660, CYP71B12, AT3G17800, AT5G17630, DGR2, AT1G10000,
RAB8, AT3G13672, AT1G25230, AT1G35170, AT5G14900, VOZ2, CRR1, AT1G36992, AT1G49460, HB32, UBP1, AT4G15830, SULTR2;1, OEP16-3, AT4G23530, AT3G42570, AT4G01310, UGT84A1, AT1G17300, AT3G49070, CYP79C1, AT5G05210, FTRA2, PMEAMT, AT3G14981,
AT1G77480, AT1G18830, PRSL1, LOG1, AT4G05220, AT4G11990, AT5G61590, AT3G07310, AT2G44735, AT3G26020, AT3G19235, AT1G11090, AT4G08949, AT2G43320, AT2G47550, AT1G25300, AT4G37440, AT5G10570, TCP17, JAL22, AT2G15950, RD19, BGLU8, HSP1, MSH7,
AT5G17510, AT1G63790, AT2G22955, FBA7, UMAMIT13, AT5G46170, G18F, AT3G45990, AT1G19660, KCS5, AT1G48390, HDG11, LCR44, EDA36, AT5G02000, GSTF5, AT5G26130, AT3G43170, BGLU28, AT2G34840, DOF4.7, AT5G66590, AT5G06930, AT3G54680, AT3G24790,
CLE3, ARI16, CID3, AT2G20362, ARFB1B, AT2G10020, AT1G10150, BGAL10, AT1G06450, AT5G28050, AT3G20555, SAMTL, Lhca6, AT5G04170, CZF1, AT3G01660, AT3G02370, AT5G64400, AT3G50730, GILP, AT5G34780, AT3G57950, AT3G28040, NSP1, AT2G39920,
AT4G18970, HB31, Fes1C, CBF1, AT3G06640, AT1G76185, AT5G23480, AT4G04223, AT5G24352, AT1G55805, AT5G11480, AT2G48090, AT3G28450, STRS1, AT5G22560, AT1G26160, AT4G06639, CLE10, AT5G11710, AT5G16210, AT5G55100, AT3G47920, RTL1, AT1G29480, AT1G01225,
AT4G28230, AT4G11190, AT1G51480, LecRK-I.9, UMAMIT10, PAL4, AT5G06770, MSRA5, AT1G15290, AT1G48325, PLDEPSILON, ZFN1, AT1G67910, AT2G44860, AT3G49610, AT4G38100, EGY3, LACS6, EMB3113, AT4G23370, ALA1, NPU, AT5G15140, AT1G65210, BAM4,
BBX18, AT3G27550, AT1G66320, AT3G25120, AT3G43710, AT5G10950, AT2G42170, AT4G05475, TLP-3, SNRK2.10, AT3G13061, VPS2.2, AT3G17712, MORF3, ACX4, AT1G31335, OSM34, AT3G08890, AT5G14910, AT3G43980, AT2G24830, AT4G03370, AT4G28180, AT5G09445, AT1G03103,
AT4G01330, AT5G20160, AT3G45490, AT5G40620, AT2G41600, AT2G03040, AT1G17665, AT1G33600, AT3G19540, AT2G16980, AT5G54150, AT2G03320, AT2G27740, CXIP2, ROPGEF11, AT5G43490, AT4G39600, AT2G42835, AT3G27870, AT5G37540, AT5G41460, AT1G55230, AT2G32550, AT5G66053, ALDH6B2,
AT4G19800, MYB14, AT2G21380, AT3G49160, AIRP2, AT1G66890, NUDT8, PAH2, AT5G24890, AT3G60210, AT4G23590, sks17, AT5G58720, AT3G06840, EXO70D2, AT4G32350, CML42, XXT3, AT4G12810, PRPS20, AT3G09035, AT4G33710, ATSTE24, AT1G34220, AT3G15290,
AT4G08593, G1, MIR774a, AT5G66330, LDL3, AT2G35795, AT1G24250, SESA1, AAPT1, AT2G30460, AT3G11395, AT5G10420, HSPRO2, AT2G22482, AT4G09070, APS4, AT3G08810, AT3G47910, AT3G60990, TRM18, AT5G19315, LOX2, AT2G32280, SWI3B, AT3G61260,
AT4G22753, AT5G55132, AT4G10950, AT3G28460, AT2G28220, AT4G31355, AAE1, TLP8, UMAMIT23, AT2G45810, SIS, AT3G13760, AT4G33940, AT3G58320, RALFL4, AT4G20230, APC6, EXO, AT1G22510, AT1G75650, AT1G12030, AT1G74490, RBP45B, SESA5, CRLK1,
AT5G13917, TRX5, GSTU14, AT5G17570, AT4G37250, AT1G77145, AT2G16900, AT3G06070, RTFL1, AT5G58340, AT5G58784, AT3G11690, POP4, AT1G64870, AT3G47850, AT2G14880, AT2G46375, AT1G50050, CYP79F1, AT5G19300, AT1G54850, AT2G24550, IGPD, AT1G02540, STY2,
WRKY39, AT5G57970, AT5G12900, AT4G25030, AT5G24260, AT1G47497, AT1G06645, B73, AT2G04190, AT4G19460, AT3G15440, AT5G06865, AT1G06210, MEF21, AT1G11380, AT4G05460, PUB43, AT3G20530, XEG113, AT3G48420, AT2G45670, AT3G03990, AT1G19720, NAS3, AT2G04440,
AT1G52530, AT4G38150, NAC046, ERD14, AT4G29120, AT2G38450, AT1G34070, AT4G12530, ACX1, AT5G10110, LYK5, AT1G34500, AT1G13340, AT5G08660, PSRP2, AT2G18940, AT2G46192, CPK27, LpxA, AT1G18060, AT3G14170, UGT80B1, AT1G69000, RBCS2B, AT2G40240,
LTP6, AT3G50350, AT4G38980, AT3G09585, AT3G62540, LOJ, AT4G19190, AT1G51560, STS, AT1G75590, PSBTN, AT2G29970, DL1B, THY-1, AT4G02210, SDC, AT4G16330, AT1G03457, AT5G61090, AT5G09710, BMY3, emb1692, AT1G30925, AT4G18500, AT1G34047,
AT5G02070, AT3G12775, AT1G29250, CBP20, AT5G27850, AT1G29600, AT1G73610, AT2G23390, AT2G23440, AT4G15970, AT4G32480, AT2G35170, AT2G10975, AT2G05320, AT5G05550, HVA22E, IQD19, ERF1-3, LTO1, PSAD-2, ZCW7, AT4G10500, AT2G16380, AT4G38070, PPT2,
AT1G79130, AT4G39040, AIG1, AT1G60060, AT4G30020, CLO4, RPT2, AT4G10660, AT2G29590, RPS19, AT5G38850, AT3G26561, AT3G11773, GEX2, AMY3, scpl41, AT1G55140, AT2G28080, AT4G14530, AT5G49525, AT1G16350, AT3G13140, AT5G06610, AT5G53230, AT5G65305,
PRA1.A3, AT3G59300, SHM4, PPa4, AT4G29440, AT1G16450, AT4G17850, AT2G40815, AT1G22690, AT5G56100, AT5G22440, AT1G26580, AT4G32378, AT1G59800, AT1G31835, BGLU16, BGLU19, AT3G49460, AT3G62400, AT3G05730, AT4G24750, AT5G27800, AT3G55573, AT4G34555, RAP2.10,
PER4, AT2G30740, AT1G61460, AT1G02360, AT5G66430, AT1G47830, AT5G23405, AT2G42180, AT5G53440, AT5G44260, EMB1030, AT1G06630, AT4G02900, THFS, NF-YC1, AT5G61540, AT5G37473, AT5G18630, AT3G19470, CIPK13, FRO1, AT5G02940, AT4G38401, NAC006, TRM10,
AT4G13790, ORG1, RID3, AT3G19790, AT5G23340, AT3G62010, AT1G20691, AT1G75550, PAM68, GSTU1, AT3G19520, HB53, NF-YC13, ATMAK3, AT4G29548, AT1G78890, SQE6, EXPA11, AT1G04480, emb2394, SIP3, AT3G19920, AT3G61389, AT1G78450, DMT2,
AT3G44700, AT2G22110, UGT78D2, AT3G62080, BGLU5, AT5G53830, PYL7, AT1G71080, AT1G63550, AT5G44170, AT4G10603, AT1G56700, AT3G59340, UBC35, AT3G10405, AT3G58690, AT1G59535, IRE, AT3G10350, AT4G02220, RRA3, AT3G49640, AT2G38600, AT4G31510, AT3G21465,
LBD5, BON1, SDG37, AT3G01960, WIH2, AT1G49920, INT1, AT5G25320, NFD2, AT1G34041, AT4G00270, AT1G70030, RLP4, AT2G36970, AT4G05631, XXT4, EMB3111, AT5G56120, AT1G29220, MEE12, AT1G56612, AT1G63210, AT1G55260, AIL7, AT1G65570,
AT4G03038, GATA1, Tic22-III, AT5G59130, CID6, AT2G40910, AT1G13448, AT5G04070, LTP5, GolS6, AT5G05965, PTAC16, AT1G35710, AT2G47330, AT1G52100, AT3G59230, AT4G13600, AT5G44830, PAP15, TLP9, AT1G08180, CXE13, AT3G05950, AT5G51910, AT3G11460,
AT3G51325, AT3G55140, PIRL3, AT1G23390, AT1G24440, GLTP1, AT1G77932, RD21A, AT2G47320, AT4G01595, AT1G50659, AT1G01880, GL2, AT3G17070, PSD2, AT5G16900, AT5G59650, AT2G21235, AT2G33255, CLE11, DREB1A, AT1G78882, AT3G01313, AT1G07930, AT2G23360,
SNAP33, AT4G38690, CRK2, AT2G35850, ATHM3, AT4G01335, HIR2, AT2G31790, SDHAF2, PEX13, AT5G37840, AT5G50360, RMA1, AT2G34140, GATA14, AT4G23610, AUG7, CYCT1;3, AT1G62422, AT1G07590, AT1G53360, AT3G51320, AT4G36808, CYP702A6, SNX1,
AT5G63220, BKI1, AT1G65270, AT1G77885, AT1G78750, AT4G28780, CLV3, AT1G76290, DEX1, AT5G60560, PGIP2, HTA7, IPP1, AT3G60710, AT2G28600, CSY1, AT3G15585, AT1G53820, KCS16, AT2G48030, LIP2, DRT112, AT4G38260, NAC048, AT3G15770,
AT4G10300, CYSC1, TPS7, PUM24, EMB3108, SNOR105, AT3G02560, AT5G15320, AT3G48710, AT3G53370, AT3G60370, AT1G70160, AT2G01023, AT5G25100, AT5G51105, AT2G25410, WRKY51, JAZ7, AT1G52710, UGT85A3, AT3G47490, AT5G38790, MYB87, MGT5, AT1G47280,
AT5G19120, AT3G57970, AT3G51230, ACHT4, Mfl1, WIN2, AT3G44620, AT3G59730, CBF2, GATB, AT5G42560, AT1G45000, UPF3, AGL41, RPL4, DHDPS2, AT1G77220, NIC2, CSLB06, AT1G48990, FHY1, AT4G00234, AT2G11778, CDKB1;2, AT1G76954,
MIR447a, HVA22G, AT4G19500, AT2G31820, GLYI4, AT1G23230, AT4G28770, AT3G60850, AT2G31218, AT4G18425, AT4G22217, AT5G23910, XK-2, AT1G66220, CID9, AT1G64610, SPDS3, AT2G11200, AT2G37840, BGLU36, AT1G80130, AT5G65620, GSL1, iqd2, AT1G55170,
AT4G08790, AT3G06868, AT4G25180, AT2G07200, AT3G56350, ML4, AT1G77020, LARP6c, LBD41, AT5G60142, NHO1, AT3G24518, AT3G49330, ACA2, AFB4, AT1G80870, A/N-InvD, AT1G44940, TET8, CDA1, NUDT21, AT3G46240, AT3G24870, AT5G14105, AT1G21610,
AT3G56580, TET15, LCR20, AT3G04220, EMB2654, LCR56, AT5G27790, AT2G31220, ROXY1, AT1G27990, AT1G21830, SSP4b, AT1G19310, AT2G31940, AT3G53320, AT3G22421, AT1G03710, AT3G61100, AT1G71850, SHA1, AT1G09130, M10, NEK2, AT5G04680, AT5G18600,
AT1G18720, AT5G08220, BCE2, AT5G57400, LCR73, AT3G09850, AT1G23050, AT5G53640, AT5G37960, AT1G05085, AT1G08350, AT5G06050, PIFI, AT5G43830, PrfB3, AT5G55660, PIRL4, MIR846, AT4G33120, AT5G53710, AT2G25330, MEE13, AT3G52285, MYB73, AT4G24050

Family: MYBrelated
Product: Homeodomain-like superfamily protein
GEO sample: GSM1925503
